Proximal tubulopathy
Homo sapiens, Human Phenotype Ontology gene annotations

Dysfunction of the proximal tubule, which is the portion of the duct system of the nephron of the kidney which leads from Bowman's capsule to the loop of Henle.

Identifier: HP:0000114
Synonyms: Proximal renal tubule defect; Proximal renal tubulopathy; Proximal tubular defect; Proximal tubule dysfunction; Selective proximal tubular damage
Parent terms: is a Renal tubular dysfunction
Child terms with annotated genes: Non-acidotic proximal tubulopathy (1); Global proximal tubulopathy (1)

Genes with this phenotype in their diseases (58):
- ALDOB (aldolase, fructose-bisphosphate B): hereditary fructose intolerance (OMIM:229600)
- CLCN5 (Cl-/H+ antiporter 5): X-linked recessive hypophosphatemic rickets (OMIM:300554); Dent disease type 1 (OMIM:300009); X-linked nephrolithiasis type I (OMIM:310468); 1 more
- COG6 (component of oligomeric golgi complex 6): COG6-congenital disorder of glycosylation (OMIM:614576, 1/10)
- CTNS (cystinosin, lysosomal cystine transporter): Juvenile nephropathic cystinosis (ORPHA:411634, frequent)
- ETFA (electron transfer flavoprotein subunit alpha): multiple acyl-CoA dehydrogenase deficiency (OMIM:231680)
- ETFB (electron transfer flavoprotein subunit beta): multiple acyl-CoA dehydrogenase deficiency (OMIM:231680)
- ETFDH (electron transfer flavoprotein dehydrogenase): multiple acyl-CoA dehydrogenase deficiency (OMIM:231680)
- FOXRED1 (FAD dependent oxidoreductase domain containing 1): Isolated complex I deficiency (ORPHA:2609, very frequent)
- HBB (hemoglobin subunit beta): Beta-thalassemia intermedia (ORPHA:231222, occasional)
- MPI (mannose phosphate isomerase): MPI-congenital disorder of glycosylation (OMIM:602579, 1/2)
- MPV17 (mitochondrial inner membrane protein MPV17): mitochondrial DNA depletion syndrome 6 (hepatocerebral type) (OMIM:256810, 3/7)
- MT-CO1 (mitochondrially encoded cytochrome c oxidase I): MELAS (ORPHA:550, occasional)
- MT-CO2 (mitochondrially encoded cytochrome c oxidase II): MELAS (ORPHA:550, occasional)
- MT-CO3 (mitochondrially encoded cytochrome c oxidase III): MELAS (ORPHA:550, occasional)
- MT-ND1 (mitochondrially encoded NADH dehydrogenase 1): MELAS (ORPHA:550, occasional); Isolated complex I deficiency (ORPHA:2609, very frequent)
- MT-ND2 (mitochondrially encoded NADH dehydrogenase 2): Isolated complex I deficiency (ORPHA:2609, very frequent)
- MT-ND3 (mitochondrially encoded NADH dehydrogenase 3): Isolated complex I deficiency (ORPHA:2609, very frequent)
- MT-ND4 (mitochondrially encoded NADH dehydrogenase 4): MELAS (ORPHA:550, occasional)
- MT-ND5 (mitochondrially encoded NADH dehydrogenase 5): MELAS (ORPHA:550, occasional)
- MT-ND6 (mitochondrially encoded NADH dehydrogenase 6): MELAS (ORPHA:550, occasional)
- MT-TF (mitochondrially encoded tRNA phenylalanine): MELAS (ORPHA:550, occasional)
- MT-TH (mitochondrially encoded tRNA histidine): MELAS (ORPHA:550, occasional)
- MT-TL1 (mitochondrially encoded tRNA leucine 1 (UUA/G)): MELAS (ORPHA:550, occasional)
- MT-TQ (mitochondrially encoded tRNA glutamine): MELAS (ORPHA:550, occasional)
- MT-TS1 (mitochondrially encoded tRNA serine 1 (UCN)): MELAS (ORPHA:550, occasional)
- MT-TS2 (mitochondrially encoded tRNA serine 2 (AGU/C)): MELAS (ORPHA:550, occasional)
- MT-TW (mitochondrially encoded tRNA tryptophan): MELAS (ORPHA:550, occasional)
- NDUFA1 (NADH:ubiquinone oxidoreductase subunit A1): Isolated complex I deficiency (ORPHA:2609, very frequent)
- NDUFA11 (NADH:ubiquinone oxidoreductase subunit A11): Isolated complex I deficiency (ORPHA:2609, very frequent)
- NDUFA6 (NADH:ubiquinone oxidoreductase subunit A6): Isolated complex I deficiency (ORPHA:2609, very frequent)
- NDUFA9 (NADH:ubiquinone oxidoreductase subunit A9): Isolated complex I deficiency (ORPHA:2609, very frequent)
- NDUFAF1 (NADH:ubiquinone oxidoreductase complex assembly factor 1): Isolated complex I deficiency (ORPHA:2609, very frequent)
- NDUFAF2 (NADH:ubiquinone oxidoreductase complex assembly factor 2): Isolated complex I deficiency (ORPHA:2609, very frequent)
- NDUFAF3 (NADH:ubiquinone oxidoreductase complex assembly factor 3): Isolated complex I deficiency (ORPHA:2609, very frequent)
- NDUFAF4 (NADH:ubiquinone oxidoreductase complex assembly factor 4): Isolated complex I deficiency (ORPHA:2609, very frequent)
- NDUFAF5 (NADH:ubiquinone oxidoreductase complex assembly factor 5): Isolated complex I deficiency (ORPHA:2609, very frequent)
- NDUFAF8 (NADH:ubiquinone oxidoreductase complex assembly factor 8): Isolated complex I deficiency (ORPHA:2609, very frequent)
- NDUFB10 (NADH:ubiquinone oxidoreductase subunit B10): Isolated complex I deficiency (ORPHA:2609, very frequent)
- NDUFB11 (NADH:ubiquinone oxidoreductase subunit B11): Isolated complex I deficiency (ORPHA:2609, very frequent)
- NDUFB3 (NADH:ubiquinone oxidoreductase subunit B3): Isolated complex I deficiency (ORPHA:2609, very frequent)
- NDUFB9 (NADH:ubiquinone oxidoreductase subunit B9): Isolated complex I deficiency (ORPHA:2609, very frequent)
- NDUFS1 (NADH:ubiquinone oxidoreductase core subunit S1): Isolated complex I deficiency (ORPHA:2609, very frequent)
- NDUFS2 (NADH:ubiquinone oxidoreductase core subunit S2): Isolated complex I deficiency (ORPHA:2609, very frequent)
- NDUFS3 (NADH:ubiquinone oxidoreductase core subunit S3): Isolated complex I deficiency (ORPHA:2609, very frequent)
- NDUFS4 (NADH:ubiquinone oxidoreductase subunit S4): Isolated complex I deficiency (ORPHA:2609, very frequent)
- NDUFS6 (NADH:ubiquinone oxidoreductase subunit S6): Isolated complex I deficiency (ORPHA:2609, very frequent)
- NDUFS7 (NADH:ubiquinone oxidoreductase core subunit S7): Isolated complex I deficiency (ORPHA:2609, very frequent)
- NDUFS8 (NADH:ubiquinone oxidoreductase core subunit S8): Isolated complex I deficiency (ORPHA:2609, very frequent)
- NDUFV1 (NADH:ubiquinone oxidoreductase core subunit V1): Isolated complex I deficiency (ORPHA:2609, very frequent)
- NDUFV2 (NADH:ubiquinone oxidoreductase core subunit V2): Isolated complex I deficiency (ORPHA:2609, very frequent)
- NUBPL (NUBP iron-sulfur cluster assembly factor, mitochondrial): Isolated complex I deficiency (ORPHA:2609, very frequent)
- OCRL (OCRL inositol polyphosphate-5-phosphatase): Dent disease type 2 (OMIM:300555)
- PMM2 (phosphomannomutase 2): PMM2-congenital disorder of glycosylation (OMIM:212065)
- POLRMT (RNA polymerase mitochondrial): combined oxidative phosphorylation deficiency 55 (OMIM:619743, 1/8)
- RRM2B (ribonucleotide reductase regulatory TP53 inducible subunit M2B): mitochondrial DNA depletion syndrome 8a (OMIM:612075, 7/7)
- SLC34A1 (solute carrier family 34 member 1): Fanconi renotubular syndrome 2 (OMIM:613388, 2/2)
- TIMMDC1 (translocase of inner mitochondrial membrane domain containing 1): Isolated complex I deficiency (ORPHA:2609, very frequent)
- TMEM126B (transmembrane protein 126B): Isolated complex I deficiency (ORPHA:2609, very frequent)

Further genes annotated to more specific terms (1):
LRP2
